Organism: Gallus gallus
Source: Gene Ontology annotations
Aspect: molecular function
Evidence codes: IEA electronic annotation

Genes annotated directly (1):
- AOX1 (aldehyde oxidase 1): enables, IEA

Further genes annotated to more specific terms (1):
XDH

GO term: oxidoreductase activity, acting on CH or CH2 groups, oxygen as acceptor
Catalysis of an oxidation-reduction (redox) reaction in which a CH2 group acts as a hydrogen or electron donor and reduces an oxygen molecule.
Identifier: GO:0016727
Parent terms: is a oxidoreductase activity, acting on CH or CH2 groups
Child terms with annotated genes: xanthine oxidase activity (1)
